Organism: Canis lupus familiaris
Source: Gene Ontology annotations
Aspect: biological process
Evidence codes: IEA electronic annotation

Genes annotated directly: involved in, IEA (7):
CD36, CD9, FCER1G, ITGB1, SOCS5, SYK, TGFB1

Further genes annotated to more specific terms (5):
- MYD88 (MYD88 innate immune signal transduction adaptor)
- CDH13 (cadherin 13)
- TLR4 (toll like receptor 4)
- ADTRP (androgen dependent TFPI regulating protein)
- MIA3 (MIA SH3 domain ER export factor 3)

GO term: cellular response to low-density lipoprotein particle stimulus
Any process that results in a change in state or activity of a cell (in terms of movement, secretion, enzyme production, gene expression, etc.) as a result of a low-density lipoprotein particle stimulus.
Identifier: GO:0071404
Parent terms: is a response to lipoprotein particle; is a cellular response to lipoprotein particle stimulus
Child terms with annotated genes: low-density lipoprotein particle mediated signaling (2); cellular response to oxidised low-density lipoprotein particle stimulus (5)
